Organism: Xenopus laevis
Source: Gene Ontology annotations
Aspect: molecular function
Evidence codes: IEA electronic annotation

Genes annotated directly (3):
- msrb2.S (methionine sulfoxide reductase B2 S homeolog): enables, IEA
- msrb2.L (methionine sulfoxide reductase B2 L homeolog): enables, IEA
- msrb1.L (methionine sulfoxide reductase B1 L homeolog): enables, IEA

GO term: L-methionine (R)-S-oxide reductase activity
Catalysis of the reaction: [thioredoxin]-disulfide + L-methionine + H2O = L-methionine (R)-S-oxide + [thioredoxin]-dithiol.
Identifier: GO:0033745
Parent terms: is a oxidoreductase activity, acting on a sulfur group of donors, disulfide as acceptor
